# sebaceous gland development

Organism: Bos taurus
Source: Gene Ontology annotations
Aspect: biological process
Evidence codes: IEA electronic annotation

The process whose specific outcome is the progression of the sebaceous gland over time, from its formation to the mature structure.

Genes annotated directly (2):
- ACER1 (alkaline ceramidase 1): involved in, IEA
- WNT10A (Wnt family member 10A): involved in, IEA

Further genes annotated to more specific terms (1):
GATA6

Identifier: GO:0048733
Parent terms: is a gland development; part of skin development
Child terms with annotated genes: sebaceous gland cell differentiation (1)
